Gene set: AMPKA2
Species: Homo sapiens
Database: Harmonizome dataset Kinase Library Serine Threonine Kinome Atlas
Description: protein kinase, AMP-activated, alpha 2 catalytic subunit. The protein encoded by this gene is a catalytic subunit of the AMP-activated protein kinase (AMPK). AMPK is a heterotrimer consisting of an alpha catalytic subunit, and non-catalytic beta and gamma subunits. AMPK is an important energy-sensing enzyme that monitors cellular energy status. In response to cellular metabolic stresses, AMPK is activated, and thus phosphorylates and inactivates acetyl-CoA carboxylase (ACC) and beta-hydroxy beta-methylglutaryl-CoA reductase (HMGCR), key enzymes involved in regulating de novo biosynthesis of fatty acid and cholesterol. Studies of the mouse counterpart suggest that this catalytic subunit may control whole-body insulin sensitivity and is necessary for maintaining myocardial energy homeostasis during ischemia. [provided by RefSeq, Jul 2008] (NCBI Entrez Gene Database, 5563)
Set type: kinase
Association: substrate-kinase associations from high-thorughput phosphoproteomics data
Measurement: protein phosphorylation by PSPA

Genes (100):
- REM2 (RRAD and GEM like GTPase 2)
- ARHGEF17 (Rho guanine nucleotide exchange factor 17)
- MYOM3 (myomesin 3)
- SNTB2 (syntrophin beta 2)
- TTN (titin)
- ZBTB44 (zinc finger and BTB domain containing 44)
- RRAD (RRAD, Ras related glycolysis inhibitor and calcium channel regulator)
- CASP9 (caspase 9)
- ZDHHC5 (zDHHC palmitoyltransferase 5)
- RPTOR (regulatory associated protein of MTOR complex 1)
- TRIM17 (tripartite motif containing 17)
- PDE3B (phosphodiesterase 3B)
- PPP1R8 (protein phosphatase 1 regulatory subunit 8)
- TRA2A (transformer 2 alpha homolog)
- SPHK2 (sphingosine kinase 2)
- CEP57 (centrosomal protein 57)
- CDK12 (cyclin dependent kinase 12)
- CDK17 (cyclin dependent kinase 17)
- KIF27 (kinesin family member 27)
- MCOLN2 (mucolipin TRP cation channel 2)
- ISCU (iron-sulfur cluster assembly enzyme)
- USP13 (ubiquitin specific peptidase 13)
- TLK1 (tousled like kinase 1)
- SENP2 (SUMO specific peptidase 2)
- CCDC88A (coiled-coil and HOOK domain protein 88A)
- TOR4A (torsin family 4 member A)
- DLC1 (DLC1 Rho GTPase activating protein)
- SELENON (selenoprotein N)
- ARHGAP15 (Rho GTPase activating protein 15)
- ARHGAP19 (Rho GTPase activating protein 19)
- KIAA1614 (KIAA1614)
- SLC18B1 (solute carrier family 18 member B1)
- SMC5 (structural maintenance of chromosomes 5)
- STAC2 (SH3 and cysteine rich domain 2)
- PELI1 (pellino E3 ubiquitin protein ligase 1)
- JRK (Jrk helix-turn-helix protein)
- TATDN2 (TatD DNase domain containing 2)
- MTFR1L (mitochondrial fission regulator 1 like)
- TCF20 (transcription factor 20)
- SACK1G (scaffolding CK1 anchoring protein G)
- ARAP2 (ArfGAP with RhoGAP domain, ankyrin repeat and PH domain 2)
- SRSF2 (serine and arginine rich splicing factor 2)
- LRFN1 (leucine rich repeat and fibronectin type III domain containing 1)
- CLIP1 (CAP-Gly domain containing linker protein 1)
- CERT1 (ceramide transporter 1)
- RPL13 (ribosomal protein L13)
- NAV1 (neuron navigator 1)
- CFTR (CF transmembrane conductance regulator)
- PRR14 (proline rich 14)
- USP8 (ubiquitin specific peptidase 8)
- RGS3 (regulator of G protein signaling 3)
- PRKD2 (protein kinase D2)
- PRKD3 (protein kinase D3)
- RARA (retinoic acid receptor alpha)
- JAKMIP1 (janus kinase and microtubule interacting protein 1)
- DAPK1 (death associated protein kinase 1)
- FLNA (filamin A)
- RARG (retinoic acid receptor gamma)
- GABRB1 (gamma-aminobutyric acid type A receptor subunit beta1)
- GABRB3 (gamma-aminobutyric acid type A receptor subunit beta3)
- RGS18 (regulator of G protein signaling 18)
- PRKD1 (protein kinase D1)
- BRWD1 (bromodomain and WD repeat domain containing 1)
- LYL1 (LYL1 basic helix-loop-helix family member)
- NCOA6 (nuclear receptor coactivator 6)
- KLC2 (kinesin light chain 2)
- RUSC2 (RUN and SH3 domain containing 2)
- TRAK2 (trafficking kinesin protein 2)
- TRAK1 (trafficking kinesin protein 1)
- UVSSA (UV stimulated scaffold protein A)
- NCAPH2 (non-SMC condensin II complex subunit H2)
- KIAA1217 (KIAA1217)
- MTUS1 (microtubule associated scaffold protein 1)
- CHERP (calcium homeostasis endoplasmic reticulum protein)
- ATOSB (atos homolog B)
- RSBN1 (round spermatid basic protein 1)
- NOL10 (nucleolar protein 10)
- CDC26 (cell division cycle 26)
- GPR174 (G protein-coupled receptor 174)
- KIF1C (kinesin family member 1C)
- SUCO (SUN domain containing ossification factor)
- SSH3 (slingshot protein phosphatase 3)
- SSH1 (slingshot protein phosphatase 1)
- NET1 (neuroepithelial cell transforming 1)
- SENP7 (SUMO specific peptidase 7)
- CDK5R1 (cyclin dependent kinase 5 regulatory subunit 1)
- ZNF318 (zinc finger protein 318)
- CCNY (cyclin Y)
- EPN2 (epsin 2)
- CUX1 (cut like homeobox 1)
- RAP1B (RAP1B, member of RAS oncogene family)
- SPG11 (SPG11 vesicle trafficking associated, spatacsin)
- PHC2 (polyhomeotic homolog 2)
- CCDC88B (coiled-coil and HOOK domain protein 88B)
- PRAM1 (PML-RARA regulated adaptor molecule 1)
- DLG5 (discs large MAGUK scaffold protein 5)
- SF1 (splicing factor 1)
- RHBDF2 (rhomboid 5 homolog 2)
- PARP1 (poly(ADP-ribose) polymerase 1)
- KDM5C (lysine demethylase 5C)
